Highly expressed in Smooth muscle cell aorta
Homo sapiens, miEAA, Cellular miRNAome Highly expressed mature

microRNAs (10):
hsa-let-7a-5p, hsa-let-7f-5p, hsa-let-7i-5p, hsa-miR-100-5p, hsa-miR-125b-5p, hsa-miR-199a-3p, hsa-miR-21-5p, hsa-miR-22-3p, hsa-miR-26a-5p, hsa-miR-27a-3p
